Organism: Xenopus tropicalis
Source: Alliance of Genome Resources disease annotations
Evidence codes: IEA electronic annotation

Associated genes (1):
- b3glct (beta 3-glucosyltransferase): implicated via orthology, IEA based on B3GLCT (Hsa), B3glct (Mmu)

Disease: Peters plus syndrome
A syndrome that is characterized by anterior chamber eye anomalies, short limbs with broad distal extremities, characteristic facial features, cleft lip/palate, and variable developmental delay/intellectual disability.
Identifier: DOID:0080201
Synonyms: Krause-Kivlin syndrome; Krause-Van Schooneveld-Kivlin syndrome; Peters anomaly-short limb dwarfism syndrome; Peters anomaly with short limb dwarfism
Parent terms: is a Peters anomaly; is a syndrome; is a Growth Disorders; is a Congenital Limb Deformities; is a cleft lip
